Organism: Rattus norvegicus
Source: Gene Ontology annotations
Aspect: cellular component
Evidence codes: IBA biological aspect of ancestor; IEA electronic annotation; ISO sequence orthology

Genes annotated directly (2):
- Tlr2: part of, ISO
- Tlr1: part of, IBA; IEA; ISO

GO term: Toll-like receptor 1-Toll-like receptor 2 protein complex
A heterodimeric protein complex containing Toll-like receptor 1 (TLR1) and Toll-like receptor 2 (TLR2).
Identifier: GO:0035354
Synonyms: TLR1-TLR2 protein complex; TLR1:TLR2 complex; TLR2:TLR1 heterodimer; toll-like receptor TLR1:TLR2 heterodimeric complex
Parent terms: is a plasma membrane signaling receptor complex
